# congenital stationary night blindness 1F

Organism: Mus musculus
Source: Alliance of Genome Resources disease annotations
Evidence codes: IEA electronic annotation; TAS traceable author statement

A congenital stationary night blindness characterized by autosomal recessive inheritance that has material basis in compound heterozygous mutation in the LRIT3 gene on chromosome 4q25.

Associated genes (1):
- Lrit3 (leucine-rich repeat, immunoglobulin-like and transmembrane domains 3): implicated, TAS (Lrit3<tm1Lex>) PMID:24598786 | implicated via orthology, IEA based on LRIT3 (Hsa)

Identifier: DOID:0110864
Synonyms: congenital stationary night blindness 1F autosomal recessive; congenital stationary night blindness, type 1F; CSNB1F; LRIT3-RELATED DISORDERS
Parent terms: is a congenital stationary night blindness; is a autosomal recessive disease
